BENZQUINAMIDE
Homo sapiens, Probes & Drugs

Targets (16):
- ADRA2A (adrenoceptor alpha 2A): biochemical pActivity 5.52; cellular pActivity 6.13
- ADRA2B (adrenoceptor alpha 2B): biochemical pActivity 5.99
- ADRA2C (adrenoceptor alpha 2C): biochemical pActivity 5.77
- CHRM1 (cholinergic receptor muscarinic 1): antagonist
- CHRM2 (cholinergic receptor muscarinic 2): antagonist
- CHRM3 (cholinergic receptor muscarinic 3): antagonist
- CHRM4 (cholinergic receptor muscarinic 4): antagonist
- CHRM5 (cholinergic receptor muscarinic 5): antagonist
- DRD2 (dopamine receptor D2): agonist, modulator; biochemical pActivity 5.4; drug target
- DRD3 (dopamine receptor D3): biochemical pActivity 4.84
- HRH1 (histamine receptor H1): antagonist
- HTR2A (5-hydroxytryptamine receptor 2A): biochemical pActivity 6.23; cellular pActivity 5.8
- HTR2B (5-hydroxytryptamine receptor 2B): cellular pActivity 6.5
- HTR2C (5-hydroxytryptamine receptor 2C): biochemical pActivity 4.77
- PTGS1 (prostaglandin-endoperoxide synthase 1): biochemical pActivity 5.57
- PTGS2 (prostaglandin-endoperoxide synthase 2): inhibitor; biochemical pActivity 8.32
